Organism: Homo sapiens
Source: TFLink, small-scale evidence

Targets (4):
- CDKN1A (cyclin dependent kinase inhibitor 1A): inferred by curator [TRRUST]; PMID 29087512, 16540664
- IDO1 (indoleamine 2,3-dioxygenase 1): inferred by curator [TRRUST]; PMID 29087512, 21575365, 21176371
- IDO2 (indoleamine 2,3-dioxygenase 2): inferred by curator [TRRUST]; PMID 29087512, 21575365, 21176371
- TLR9 (toll like receptor 9): inferred by curator [TRRUST]; PMID 29087512, 21575365, 21176371

Transcription factor: PTMA (prothymosin alpha)
